Kinase: CAMK4 (calcium/calmodulin dependent protein kinase IV)
Species: Homo sapiens
Database: KEA3, Cheng.PPI library
Content: binding partners compiled by Cheng and colleagues

Interacting proteins (9):
- NEDD4 (NEDD4 E3 ubiquitin protein ligase)
- NOS1 (nitric oxide synthase 1)
- GAPDH (glyceraldehyde-3-phosphate dehydrogenase)
- CABIN1 (calcineurin binding protein 1)
- HDAC4 (histone deacetylase 4)
- CAMKK1 (calcium/calmodulin dependent protein kinase kinase 1)
- CAMKK2 (calcium/calmodulin dependent protein kinase kinase 2)
- CREBBP (CREB binding lysine acetyltransferase)
- RELA (RELA proto-oncogene, NF-kB subunit)
